NP-118809
Homo sapiens, DSigDB

Evidence: ChEMBL activity

Targets (2):
- CNR1 (cannabinoid receptor 1)
- OPRM1 (opioid receptor mu 1)
